# ZNF347 (zinc finger protein 347)

Organism: Homo sapiens
Source: ChEA3 tissue library, circulatory
Content: genes co-expressed with the factor in samples of this tissue

Co-expressed genes (300):
AGO3, ZNF445, ZNF562, RASEF, ZNF529, CCDC125, CTD-2554C21.2, C4BPB, CCDC30, SHPRH, GOLGA2P5, MTO1, CYB5R5, DELEC1, FAM47E, OLA1P3, GALR1, ZNF37A, ZNF506, BMS1P1, INO80D, KANSL1L, ZNF546, AKR1B15, KCNB1,
ZNF431, SPATA6L, FGF13, ZNF708, CDKL5, PCDHA4, STK33, GADL1, ZNF440, IGFL4, ZNF37BP, ZNF791, UNC80, ZNF141, TMC2, KLRD1, ACSBG1, CAPS2, MTRFR, ZNF814, ZFP14, GLB1L3, TIGD1, NXNL2, POU5F2,
USF3, ACSM2A, RP11-455G16.1, ZNF611, EPPIN, SERPINA10, TRAPPC3L, LINC02898, CTD-2311M21.2, ADCY2, AC008072.1, HELB, ZNF283, ERVW-1, DDHD1, AL023806.1, SYNE2, HLA-L, RDH16, PPP5D1P, RP11-9J18.1, RP11-153M7.3, CYB5R4, RP11-124L9.2, ZNF670-ZNF695,
SMAD2, TTC34, KMT2C, UBN2, GABPB2, AC024560.3, PDE6A, RPAP2, ZBTB44, ANKLE1, L2HGDH, ADH4, B4GALNT2, KIAA2012, POLR1HASP, LHFPL5, KIAA0825, ASPA, CFLAR, OPHN1, ZNF91, TUT4, MUC20, TPH2, ZDHHC15,
KLF8, RP11-646I6.3, ZNF154, RP11-308D16.2, DYNAP, AP3B2, ODF2L, NPAP1, DPY19L2P2, ATP10B, NOPCHAP1, RP11-484L7.2, RP11-33B1.1, KCNV1, PUS7L, ZNF233, ZC3H11D, APOL4, CCDC122, BLOC1S6, MAGI2, RGMA, ARID2, EYS, C12orf76,
SLC27A5, EFCAB6, FAM135A, PTGR2, RP11-453N18.1, TMEM236, XRCC2, STK3, ANKRD20A19P, HTN1, AC073333.1, NIBAN3, C4orf36, NPIPB4, PHC3, CYP46A1, ZNF480, ZNF788P, MKLN1, EFCAB13, LRRTM2, SNX13, ZNF675, ZNF519, CFAP69,
SLC35A3, PHIP, CCDC66, ZNF8, SLC25A16, ZNF44, SACK1F, WHAMMP3, SCAF11, ALG11, ZNF383, PRDM5, ZNF264, ATAD2B, ACSM2B, PFN1P2, ZBTB37, TEX9, RP11-307A17.2, STARD9, ZNF429, SLC71A3P, SYT15, BRAF, PARP15,
BAZ2B, PRRG4, POU2F1, FAM241A, FTO, N4BP2L2, ASB4, GPR155, CLN5, CATSPER2, AP002962.1, KRABD5, GPATCH2L, ZNF774, SMG1, PGBD2, RP11-226E21.4, C8orf34, LPP, C2orf81, SPDYE16, VNN3P, CCDC171, NIPBL, DLEU1,
ZNF891, TCEANC2, REV3L, ORC4, ZBTB20, NEDD4, RPS6KA5, ZNF471, HIPK3, USP49, ARID1B, KYNU, CARINH, ZNF280D, NHLRC2, HOOK3, ADGRG2, CYSLTR1, ZBTB25, PTBP2, ABHD12B, EFCAB5, WTIP, LRIG2, SCART1,
C2CD3, AL136097.1, SPDYE1, KCNJ13, RP11-1023L17.1, ATXN3, HAPSTR1, CFL1P1, PPP2R2B, TSHZ2, ZNF439, UTS2B, IYD, SHISA9, ATXN7, SSBP2, FAM221A, ZNF667, ZNF793, ACOT11, SPDYE5, RP11-504P24.3, ABO, NFX1, BRWD1,
NUDT16L2P, HMBOX1, RP11-386I23.1, ZNF638, ZNF587, WFDC1, CRLF3, C15orf40, ZNF736, MBD5, XKR4, SZT2, INTS6, RALGAPA1, MGAT4C, CCDC148, GOLGA2P11, TAS2R30, CFAP221, TMEM45A, SULT1C5P, TAS2R64P, SFT2D2, SPATA6, CD38,
RNPC3, NUFIP2, KPNA5, ASB3, ELF2, UNC13C, LECT2, PPM1A, B3GAT1, OTULIN, SREK1, CLMN, GTF2IP7, UGT1A1, MYSM1, HLA-DQA1, ARHGAP15, ZNF382, ZNF765, CCDC169, ZSCAN30, PPM1L, POLK, WDPCP, OPRM1
